PMC5364060-NIHMS808256-supplement-supp table1.xlsx-LG1 Pathways Down - Genes-Spermatogenesis
Homo sapiens, Enrichr library Rummagene signatures

Study: PMC5364060
Set type: gene sets mined from supplementary tables of open-access papers
Resource: https://rummagene.com/

Labelled down (22):
ALOX15 AURKA BRAF BUB1 CAMK4 CCNB2 CDKN3 CHRM4 COIL CSNK2A2 EZH2 HSPA1L HSPA4L MAP7 NCAPH NEK2 NF2 PARP2 RFC4 SHE TOPBP1 TTK
